# respiratory chain complex III assembly

Organism: Homo sapiens
Source: Harmonizome dataset GO Biological Process Annotations 2025
Set type: biological process
Association: gene-biological process associations from curated gene annotations
Measurement: association by literature curation

The aggregation, arrangement and bonding together of a set of components to form the cytochrome bc(1) complex, a transmembrane lipoprotein complex that it catalyzes the reduction of cytochrome c by accepting reducing equivalents from Coenzyme Q, by the aggregation, arrangement and bonding together of its constituents. (Gene Ontology, GO_0017062)

Genes (13):
LYRM7 UQCC5 FXN BCS1L UQCC3 SLC25A33 STMP1 UQCRFS1 UQCC6 UQCC1 UQCC2 UQCC4 TTC19

Link: http://amigo.geneontology.org/amigo/term/GO:0017062
